Relations of Homo sapiens BOD1L2 in MSigDB transcription factor motif sets, through Pathway Commons

BOD1L2 has its expression controlled by CREB1; E4F1; HNF4A.